Organism: Homo sapiens
Source: miEAA, miRTarBase mature

microRNAs (2):
- hsa-miR-320a-3p
- hsa-miR-197-3p

microRNA set: ISYNA1
